Organism: Homo sapiens
Source: Probes & Drugs

Targets (11):
- HSD17B10 (hydroxysteroid 17-beta dehydrogenase 10): biochemical pActivity 4.5
- MAPT (microtubule associated protein tau): biochemical pActivity 4.7
- KDM4E (lysine demethylase 4E): biochemical pActivity 4.6
- USP2 (ubiquitin specific peptidase 2): biochemical pActivity 4.6
- ALDH1A1 (aldehyde dehydrogenase 1 family member A1): biochemical pActivity 4.45
- NPSR1 (neuropeptide S receptor 1): biochemical pActivity 4.9
- HPGD (15-hydroxyprostaglandin dehydrogenase): biochemical pActivity 4.55
- ALOX15 (arachidonate 15-lipoxygenase): biochemical pActivity 4.6
- PTGER2 (prostaglandin E receptor 2): allosteric modulator; biochemical pActivity 5.11
- TDP1 (tyrosyl-DNA phosphodiesterase 1): biochemical pActivity 4.8
- FFP: biochemical pActivity 4.65

Compound: PMID20080612C1
